Organism: Homo sapiens
Source: PTMsigDB
Category: NetPath pathway sites

Proteins with sites that go up (8):
- AKT1 (AKT serine/threonine kinase 1): S473 up; T308 up
- CTNNB1 (catenin beta 1): S33 up; S37 up; S45 up; T41 up
- GSK3B (glycogen synthase kinase 3 beta): S9 up
- LEF1 (lymphoid enhancer binding factor 1): S166 up; T155 up
- LRP6 (LDL receptor related protein 6): S1490 up; T1479 up
- PPP1R1B (protein phosphatase 1 regulatory inhibitor subunit 1B): T34 up
- PRKCB (protein kinase C beta): S660 up
- RAF1 (Raf-1 proto-oncogene, serine/threonine kinase): S338 up

Signature: WNT PATHWAY
